microRNA set: CEP57
Species: Homo sapiens
Database: miEAA, miRTarBase mature

microRNAs (30):
hsa-miR-106b-5p hsa-miR-1224-3p hsa-miR-146a-3p hsa-miR-17-5p hsa-miR-20a-5p hsa-miR-20b-5p hsa-miR-301a-5p hsa-miR-301b-5p hsa-miR-3191-5p hsa-miR-3660 hsa-miR-3667-3p hsa-miR-3913-3p hsa-miR-3921 hsa-miR-421 hsa-miR-4286 hsa-miR-4526 hsa-miR-4653-5p hsa-miR-489-3p hsa-miR-5008-3p hsa-miR-519d-3p hsa-miR-6719-3p hsa-miR-6729-3p hsa-miR-6730-3p hsa-miR-6737-3p hsa-miR-6780a-3p
hsa-miR-6881-3p hsa-miR-6889-3p hsa-miR-7111-3p hsa-miR-7157-3p hsa-miR-93-5p
